# NONHSAG042756

Organism: Homo sapiens
Source: miEAA, NPInter mature

microRNAs (11):
hsa-miR-362-5p, hsa-miR-449a, hsa-miR-129-5p, hsa-miR-486-3p, hsa-miR-34a-3p, hsa-miR-449b-3p, hsa-miR-302b-3p, hsa-miR-500b-5p, hsa-miR-216a-3p, hsa-miR-3681-3p, hsa-miR-494-3p
